Compounds and their targets, Probes & Drugs
Organism: Homo sapiens

PD134319: MAPK8 (biochemical pActivity 6.47); MAPK9 (biochemical pActivity 7.51); MAPK10 (biochemical pActivity 7.72; cellular pActivity 5.84)
PD179767: MAPK8 (biochemical pActivity 6.52)
PD005392: MAPK8 (biochemical pActivity 6.64); MAPK10 (cellular pActivity 5.6); MAPK9 (cellular pActivity 5.6)
PD128148: MAPK8 (biochemical pActivity 6.77); MAPK14 (biochemical pActivity 7.58)
PMID25991433-Compound-E4: MAPK8 (biochemical pActivity 7.0)
PD174478: MAPK8 (biochemical pActivity 7.0); MAPK9 (biochemical pActivity 7.23); MAPK10 (biochemical pActivity 7.5)
PD005396: MAPK8 (biochemical pActivity 7.11); MAPK9 (biochemical pActivity 6.8); MAPK10 (cellular pActivity 6.05)
PMID25991433-Compound-E1: MAPK8 (biochemical pActivity 7.21; cellular pActivity 5.0); MAPK9 (biochemical pActivity 6.77); MAPK10 (biochemical pActivity 5.52)
PD083058: MAPK8 (biochemical pActivity 7.37); TTK (biochemical pActivity 7.5; cellular pActivity 5.01)
PD179692: MAPK8 (biochemical pActivity 7.47; cellular pActivity 6.23)
TPKI-99: MAPK8 (biochemical pActivity 7.55)
PMID25991433-Compound-E5: MAPK8 (biochemical pActivity 7.58)
SR 3576: MAPK8 (biochemical pActivity 7.77); MAPK10 (biochemical pActivity 8.15; cellular pActivity 5.89)
TPKI-101: MAPK8 (biochemical pActivity 8.02; cellular pActivity 5.64)
TPKI-95: MAPK8 (biochemical pActivity 8.04)
TPKI-103: MAPK8 (biochemical pActivity 8.0; cellular pActivity 6.32)
TPKI-104: MAPK8 (biochemical pActivity 8.0; cellular pActivity 6.48)
TPKI-102: MAPK8 (biochemical pActivity 8.19; cellular pActivity 6.14)
JNK-IN-8: MAPK8 (biochemical pActivity 8.33); MAPK9 (biochemical pActivity 7.73); MAPK10 (biochemical pActivity 9.01)
PMID25991433-Compound-E3: MAPK8 (biochemical pActivity 9.0)
PD242846: MAPK8 (cellular pActivity 6.24)
PD243689: MAPK8 (cellular pActivity 6.24); MAST3 (cellular pActivity 6.0)
PD243709: MAPK8 (cellular pActivity 6.57)
PD243746: MAPK8 (cellular pActivity 6.98); MAST3 (cellular pActivity 6.54); MAPK9 (cellular pActivity 6.87)
PD243698: MAPK8 (cellular pActivity 7.04); MAST3 (cellular pActivity 6.62)
PD243725: MAPK8 (cellular pActivity 7.1); MAST3 (cellular pActivity 6.13)
Bentamapimod: MAPK8 (inhibitor; biochemical pActivity 7.1); MAPK10 (biochemical pActivity 6.64); MAPK9 (inhibitor; biochemical pActivity 7.05)
PD119430: MAPK9 (biochemical pActivity 4.64); MAPK10 (biochemical pActivity 5.57); MAPK8 (biochemical pActivity 6.16)
RUNX1/ETO tetramerization-IN-1: MAPK9 (biochemical pActivity 4.67); MAPK1 (biochemical pActivity 4.24)
FURALTADONE: MAPK9 (biochemical pActivity 4.87)
PD218062: MAPK9 (biochemical pActivity 4.88); MAPK8 (biochemical pActivity 5.68); MAPK10 (biochemical pActivity 5.77)
BI00601000: MAPK9 (biochemical pActivity 5.26); MAPK14 (inhibitor; biochemical pActivity 7.56); MAPKAPK2 (inhibitor; biochemical pActivity 7.01)
PD186890: MAPK9 (biochemical pActivity 5.33); MAPK8 (biochemical pActivity 5.68)
(-)-Zuonin A: MAPK9 (biochemical pActivity 5.63)
PD129223: MAPK9 (biochemical pActivity 5.66); MAPKAPK2 (biochemical pActivity 6.8; cellular pActivity 5.24)
AS-600292: MAPK9 (biochemical pActivity 6.19); MAPK10 (biochemical pActivity 6.82)
CHEMBL1614995: MAPK9 (biochemical pActivity 6.19); MAPKAPK2 (biochemical pActivity 7.96; cellular pActivity 5.99)
SR-3306: MAPK9 (biochemical pActivity 6.55); MAPK8 (biochemical pActivity 7.17); MAPK10 (biochemical pActivity 6.8; cellular pActivity 6.67)
PD081881: MAPK9 (biochemical pActivity 6.7); MAPKAPK2 (biochemical pActivity 9.0)
AMG-548: MAPK9 (biochemical pActivity 6.89); MAPK13 (biochemical pActivity 5.11); MAPK14 (inhibitor; biochemical pActivity 8.0; cellular pActivity 7.29; drug target)
